Organism: Bos taurus
Source: Gene Ontology annotations
Aspect: molecular function
Evidence codes: IBA biological aspect of ancestor; IEA electronic annotation; ISS sequence or structural similarity

Genes annotated directly (3):
- TPP1 (tripeptidyl peptidase 1): enables, IBA; IEA; ISS
- ACE (angiotensin I converting enzyme): enables, IEA
- TPP2 (tripeptidyl peptidase 2): enables, IEA; IBA; ISS

GO term: tripeptidyl-peptidase activity
Catalysis of the release of an N-terminal tripeptide from a polypeptide.
Identifier: GO:0008240
Parent terms: is a serine-type exopeptidase activity
